Siddiqi syndrome
Mus musculus, Alliance of Genome Resources disease annotations

A lipid storage disease that is characterized by global developmental delay, early-onset progressive sensorineural hearing impairment, regression of motor skills, dystonia, poor overall growth, and low body mass index and that has material basis in homozygous or compound heterozygous mutation in the FITM2 gene on chromosome 20q13.

Identifier: DOID:0081273
Synonyms: deafness, dystonia, developmental delay, and poor growth; FITM2-RELATED CONDITION; SIDDIS
Parent terms: is a dystonia; is a Growth Disorders; is a Developmental Disabilities; is a Deafness; is a lipid storage disease
Evidence codes: IEA electronic annotation

Associated genes (2):
- Fitm2 (fat storage-inducing transmembrane protein 2): implicated via orthology, IEA based on FITM2 (Hsa), Fitm (Dme)
- Fitm1 (fat storage-inducing transmembrane protein 1): implicated via orthology, IEA based on Fitm (Dme)
